DLX1 (distal-less homeobox 1)
Homo sapiens, ChEA3, ARCHS4 co-expression library

Content: the 300 genes whose expression follows the factor's most closely across public RNA-seq samples

Co-expressed genes (300):
DLX2, DLX5, DLL1, MLLT11, SLC32A1, TUBB3, JPT1, ATAT1, CRMP1, DLX6, GAD1, SOX11, SP9, YWHAQ, MAGED4B, TUBA1A, MACROH2A2, LHX8, USP11, LHX6, DPYSL5, FNBP1L, TUBB2B, NRXN3, PFN2,
PCDHB2, MAGED4, FXYD6, RTN3, NREP, MAGED1, HDAC2, GSTA4, FEZ1, SOX4, RTN1, GNG2, HSDL1, TUBB2A, NKX2-1, PAFAH1B3, PNMA1, RCN2, BLCAP, INA, PDE1A, PJA1, TAGLN3, FAM110B, MARCHF6,
ARL4D, TMEM35A, TERF2IP, ACTL6B, GSX2, ST8SIA2, NAP1L3, REEP1, NXPH1, WSB1, NOL4L, KLHL7, CKB, ZNF821, TRIM36, POU3F4, NOS2, PPP2R1A, STMN1, PCBP4, PIK3R3, CDH2, MAP2, CRB1, DYNC1I2,
RBFOX2, MAGEL2, ASCL1, FOXG1, VSTM2A, EPHA3, TUBB2BP1, GSX1, DBN1, TUBB, BRD3, WDR47, DDX5, ARX, GDAP1L1, CD200, CTNNA2, BTF3L4, CEP170, TMSB15A, KLC1, CLASP2, PAK5, SLC16A14, SSBP2,
TRO, MAPK10, NUDT11, ATXN7L3B, PDZRN4, MAPK8, DLL3, EID1, TPGS2, ELAVL4, WASF1, SOX6, HTATSF1, CBX5, ZNF260, ZC4H2, MRFAP1L1, NOL4, ANKRD46, KDM5B, LY6H, HDAC9, ZNF300, HNRNPK, CORO1C,
PKIA, TMEM198, SMARCE1, ZNF536, ACTR1A, GDAP1, MORN4, CCNJ, TCAF1P1, CACFD1, PODXL2, NUDT10, NGRN, RND3, NIPSNAP1, EIF4G2, AASDHPPT, DPYSL4, ENO2, OAZ2, DTD1, RO60, MPP2, VBP1, EXOC5,
FBXO21, HMGN1, CEP170P1, TMEM169, REM2, DCLK2, SERINC1, CXADR, ATCAY, CDK5R1, SLITRK1, ZNF708, TCF4, IP6K2, MAGEH1, SRP9, PLS3, POU3F3, PCDHA6, GRIA1, NT5C3B, PNMA8A, ACTG1, SNX4, METAP1D,
GET1, SFTA3, KLHL9, GAD2, RTL8C, RAB1A, TIA1, TTC3, GALNT14, RBM4B, SYT11, KBTBD6, PPP2CA, APBB1, ZC2HC1A, NUP93, TRIM2, GNG3, TSG101, ZNF737, HSF2, PTP4A1, RSPRY1, PCDHB10, FZD3,
TCF12, PGAP1, ITFG1, KIDINS220, B4GALNT1, RAD54L2, CADM1, ATP6V0E2, RBM18, TAF7, SKA2, MAGED2, TSC22D1, BEX4, ROBO1, CAPRIN1, NECAP1, RUFY3, ERV3-1, ATL1, ZFAND6, RUSC2, ZNF512, LUC7L, NARF,
AFF2, MBIP, ZNF74, ACTG1P11, ACTG1P2, RAB3A, ZNF254, H3-3B, HMGCR, TCEAL7, PAPSS1, ARL2BP, ZNF138, EPHB1, HNRNPC, HNRNPA1, SLC6A1, NSG1, LZTS1, PTBP2, KIFAP3, CCDC112, PHF21B, ENOX1, HMGN2,
RUFY2, PHF6, TUBAP2, LRRC40, ZKSCAN1, KIF3C, SUB1, JAKMIP2, EPHA5, KLF7, LANCL1, TP53I11, PHYHIPL, GPR19, PDIK1L, STXBP1, STMN4, NCBP2, RBBP4P1, EIF4EP2, DCAKD, FDFT1, RBM4, CHD7, ING4,
LNPK, ELOVL4, SNAPC3, OLA1, BEX1, PNMA2, KLHL11, HSBP1, ATP5F1B, UBE2V2, TOX, CHTOP, GRIK3, VPS72, ST8SIA5, MATCAP1, CELF3, ATP6V0A1, NOVA1, UBQLN2, DPF1, TBCB, MARCHF5, ZNF197, ST7
